# Sox3 (SRY (sex determining region Y)-box 3)

Organism: Mus musculus
Source: RegNetwork

Targets (2):
H3c7, Neurog3
